Organism: Homo sapiens
Source: miEAA, NPInter precursor

microRNAs (1):
hsa-mir-6838

microRNA set: NONHSAG011386
